Compound: FM-381
Species: Homo sapiens
Database: Probes & Drugs

Targets (11):
- JAK2 (Janus kinase 2): biochemical pActivity 6.46; cellular pActivity 6.57
- JAK3 (Janus kinase 3): inhibitor; biochemical pActivity 9.81; cellular pActivity 8.05
- COX5A (cytochrome c oxidase subunit 5A): inhibitor; biochemical pActivity 6.12
- PIK3C2G (phosphatidylinositol-4-phosphate 3-kinase catalytic subunit type 2 gamma): inhibitor
- NUAK1 (NUAK family kinase 1): inhibitor; biochemical pActivity 6.25
- BMP2K (BMP2 inducible kinase): inhibitor; biochemical pActivity 5.98
- AAK1 (AP2 associated kinase 1): inhibitor; biochemical pActivity 5.74
- FYN (FYN proto-oncogene, Src family tyrosine kinase): biochemical pActivity 6.18
- JAK1 (Janus kinase 1): inhibitor; biochemical pActivity 7.28; cellular pActivity 7.19
- TYK2 (tyrosine kinase 2): biochemical pActivity 6.34
- STAT3 (signal transducer and activator of transcription 3): cellular pActivity 6.0
